microRNA set: NINJ1
Species: Homo sapiens
Database: miEAA, miRTarBase mature

microRNAs (30):
hsa-miR-107 hsa-miR-1206 hsa-miR-1271-3p hsa-miR-1298-5p hsa-miR-27a-5p hsa-miR-335-3p hsa-miR-3529-3p hsa-miR-3613-3p hsa-miR-3658 hsa-miR-3671 hsa-miR-433-3p hsa-miR-4438 hsa-miR-452-3p hsa-miR-4704-3p hsa-miR-5094 hsa-miR-550a-3-5p hsa-miR-550a-5p hsa-miR-5700 hsa-miR-5701 hsa-miR-587 hsa-miR-627-3p hsa-miR-6499-3p hsa-miR-6504-3p hsa-miR-6507-5p hsa-miR-6759-3p
hsa-miR-6807-5p hsa-miR-6853-3p hsa-miR-6884-3p hsa-miR-7151-3p hsa-miR-7154-5p
